Compound: Clopoxide chloride
Species: Homo sapiens
Database: DSigDB
Evidence: approved drug, PubChem bioassay activity

Targets (16):
- GABRA1 (gamma-aminobutyric acid type A receptor subunit alpha1)
- GABRA2 (gamma-aminobutyric acid type A receptor subunit alpha2)
- GABRA3 (gamma-aminobutyric acid type A receptor subunit alpha3)
- GABRA4 (gamma-aminobutyric acid type A receptor subunit alpha4)
- GABRA5 (gamma-aminobutyric acid type A receptor subunit alpha5)
- GABRA6 (gamma-aminobutyric acid type A receptor subunit alpha6)
- GABRB1 (gamma-aminobutyric acid type A receptor subunit beta1)
- GABRB2 (gamma-aminobutyric acid type A receptor subunit beta2)
- GABRB3 (gamma-aminobutyric acid type A receptor subunit beta3)
- GABRD (gamma-aminobutyric acid type A receptor subunit delta)
- GABRE (gamma-aminobutyric acid type A receptor subunit epsilon)
- GABRG1 (gamma-aminobutyric acid type A receptor subunit gamma1)
- GABRG2 (gamma-aminobutyric acid type A receptor subunit gamma2)
- GABRG3 (gamma-aminobutyric acid type A receptor subunit gamma3)
- GABRP (gamma-aminobutyric acid type A receptor subunit pi)
- GABRQ (gamma-aminobutyric acid type A receptor subunit theta)
